Organism: Rattus norvegicus
Source: miRDB v6.0
Method: targets predicted by MirTarget, scored from 50 to 100; a score above 80 is most likely real

Predicted targets, score 80 to 90 (45):
Acy3, Bap1, Snph, Srf, Spata2L, Cltb, Zfp609, Tfdp1, Shank1, Foxp4, Vcl, Wipi1, RT1-A1, Tmem178b, Celf5, Syp, Hebp2, Lbh, Pim1, Ccnd3, Srsf1, Scamp1, Palm, Rell2, Slc20a2,
Dolpp1, Slc25a44, Capn9, Synpo2l, Srcin1, Pak3, Hoxb9, Sytl1, Mien1, Glis2, Samd12, Arhgdia, Erf, Prrc2a, Dlgap3, Wdtc1, Kcnq2, Myog, Tcea1, Acsf2

Predicted targets, score 90 to 100 (21):
Ambra1, Arid3b, Clcn4, Clk2, Cp, Enc1, Fam222b, Ganab, Hbp1, Hspa12a, Map1lc3a, Mras, P2rx3, Pcsk4, Sez6, Slitrk5, Stk40, Tcea2, Tmem150a, Tsc22d4, Zdhhc9

microRNA: rno-miR-423-5p
